Gene set: spliceosomal tri-snRNP complex (GO:0097526)
Species: Danio rerio
Database: FishEnrichr library GO Cellular Component 2018
Set type: genes annotated to a Gene Ontology cellular component

Genes (26):
lsm2, lsm3, lsm4, lsm5, lsm6, lsm7, lsm8, prpf18, prpf3, prpf31, prpf4, prpf6, sart1, snrnp200, snrpb, snrpd1, snrpd2, snrpd3, snrpd3l, snrpe, snrpg, snu13a, snu13b, txnl4a, txnl4b,
zmat2
